lipid oxidation (GO:0034440)
Drosophila melanogaster, FlyEnrichr library GO Biological Process GeneRIF Predicted zscore

Set type: genes predicted for the term from their co-expression with genes already linked to it

Genes (71):
- Pld (Phospholipase D)
- RhoGEF2 (Rho guanine nucleotide exchange factor 2)
- Sec16 (Secretory 16)
- Npc1a (Niemann-Pick type C-1a)
- AdamTS-A (ADAM metallopeptidase with thrombospondin type 1 motif A)
- raptor (raptor)
- Ubr3 (Ubr3 ubiquitin ligase)
- CG42637 (uncharacterized protein)
- larp (La related protein)
- skd (skuld)
- Hcs (Holocarboxylase synthetase)
- Gyc76C (Guanylyl cyclase at 76C)
- east (enhanced adult sensory threshold)
- spok (spookier)
- bin3 (bicoid-interacting protein 3)
- Rbcn-3A (Rabconnectin-3A)
- Hr96 (Hormone receptor-like in 96)
- phtm (phantom)
- EcR (Ecdysone receptor)
- Itpr (Inositol 1,4,5,-trisphosphate receptor)
- Pkg21D (Protein kinase, cGMP-dependent at 21D)
- yem (yemanuclein)
- sktl (skittles)
- Nost (Nostrin)
- Csk (C-terminal Src kinase)
- AP-1gamma (Adaptor Protein complex 1, gamma subunit)
- wdp (windpipe)
- wge (winged eye)
- osa (osa)
- Gclc (Glutamate-cysteine ligase catalytic subunit)
- mask (multiple ankyrin repeats single KH domain)
- Crtc (CREB-regulated transcription coactivator)
- Chd1 (Chromodomain-helicase-DNA-binding protein 1)
- Ranbp21 (Ranbp21)
- Dys (Dystrophin)
- wts (warts)
- Mrtf (Myocardin-related transcription factor)
- Dhc64C (Dynein heavy chain 64C)
- Bruce (BIR repeat containing ubiquitin-conjugating enzyme)
- CHES-1-like (Checkpoint suppressor 1-like)
- tor (torso)
- mTor (mechanistic Target of rapamycin)
- Sply (Sphingosine-1-phosphate lyase)
- par-1 (par-1)
- Ire1 (Inositol-requiring enzyme-1)
- mbc (myoblast city)
- rno (rhinoceros)
- stx (stuxnet)
- jhamt (juvenile hormone acid methyltransferase)
- Rme-8 (Receptor mediated endocytosis 8)
- shn (schnurri)
- mld (molting defective)
- Cyp6g2 (Cytochrome P450 6g2)
- ouib (ouija board)
- GstE14 (Glutathione S transferase E14)
- G9a (G9a)
- Dcr-1 (Dicer-1)
- slpr (slipper)
- Nadk1b (NAD kinase 1b)
- E23 (Early gene at 23)
- BicD (Bicaudal D)
- Jarid2 (Jumonji, AT rich interactive domain 2)
- Als2 (Amyotrophic lateral sclerosis 2)
- Start1 (Start1)
- fs(1)h (female sterile (1) homeotic)
- Ir41a (Ionotropic receptor 41a)
- Sec15 (Secretory 15)
- Brca2 (BRCA2, DNA repair associated)
- Akh (Adipokinetic hormone)
- nej (nejire)
- rictor (rapamycin-insensitive companion of Tor)
